Organism: Homo sapiens
Source: Harmonizome dataset GO Biological Process Annotations 2015
Set type: biological process

Genes (9):
- HMGB2 (high mobility group box 2)
- SCIN (scinderin)
- RAB7B (RAB7B, member RAS oncogene family)
- THPO (thrombopoietin)
- KDM1A (lysine demethylase 1A)
- GATA2 (GATA binding protein 2)
- ZNF16 (zinc finger protein 16)
- TESC (tescalcin)
- RCOR1 (REST corepressor 1)

Gene list: positive regulation of megakaryocyte differentiation
Any process that activates or increases the frequency, rate or extent of megakaryocyte differentiation. (Gene Ontology, GO_0045654)
Link: http://amigo.geneontology.org/amigo/term/GO:0045654
